Bradyrhizobium japonicum: curated Gene Ontology annotations
Source: UniProt-GOA
Evidence codes: EXP inferred from experiment

homoserine O-succinyltransferase activity (molecular function, GO:0008899)
- metAS (Homoserine O-succinyltransferase): enables, EXP PMID:28581482
